Pathway: GPVI-mediated activation cascade
Species: Rattus norvegicus
Database: Reactome, Enrichment Map gene sets
Identifier: 10184347
Note: members projected from human orthologs

Genes (32):
Cdc42, Clec1b, Fcer1g, Fyn, Gp6, Lat, Lck, Lcp2, Lyn, Mpig6b, Pdpk1, Pdpn, Pik3ca, Pik3cb, Pik3cg, Pik3r1, Pik3r2, Pik3r3, Pik3r5, Pik3r6, Plcg2, Ptpn11, Ptpn6, Rac1, Rac2,
Rhoa, Rhob, Rhog, Syk, Vav1, Vav2, Vav3
